regulation of clathrin coat assembly
Homo sapiens, Gene Ontology annotations

Any process that modulates the frequency, rate or extent of clathrin coat assembly.

Identifier: GO:1905443
Synonyms: regulation of clathrin cage assembly
Parent terms: is a regulation of protein-containing complex assembly
Regulates: regulates clathrin coat assembly
Child terms with annotated genes: positive regulation of clathrin coat assembly (1)
Aspect: biological process
Evidence codes: IEA electronic annotation; IMP mutant phenotype

Genes annotated directly (2):
- DNAJC6 (DnaJ heat shock protein family (Hsp40) member C6): involved in, IMP PMID:18489706; IEA
- GAK (cyclin G associated kinase): involved in, IMP PMID:18489706; IEA

Further genes annotated to more specific terms (1):
- HIP1R (huntingtin interacting protein 1 related)
